Organism: Homo sapiens
Source: Enrichr library Rare Diseases AutoRIF ARCHS4 Predictions
Set type: genes associated with a disease
Resource: https://amp.pharm.mssm.edu/geneshot/

Genes (200):
SBNO2, WDR81, CLEC5A, MGAT1, TMBIM1, PIK3R5, TNFRSF1B, CTSB, TGFB1, DPP7, LGMN, FLII, PPP1R18, BCL3, KLF16, ISY1-RAB43, TYMP, AP5B1, OSCAR, TNIP1, UNC93B1, CD163, HMOX1, ELL, SIGLEC1,
LHFPL2, HCK, FOLR2, SLC15A3, ZC3H12A, HEXB, FERMT3, RELB, HK3, TPRA1, SLC43A3, FTH1, LGALS9, TREM2, PACSIN2, RPS6KA1, RNF19B, PRKCD, CCR5, NINJ1, C5AR1, FLVCR2, TSPAN4, SPI1, GNS,
CTSA, CTSL, SQOR, CREG1, STAB1, NFKB2, CAPG, MAN2B1, PIM3, ANXA11, GAA, CYBB, LILRB2, EMILIN2, WDR1, PILRA, AMPD3, SLAMF8, PPIF, LILRB4, GM2A, CLCN7, ICAM1, MMP14, VASP,
MSC, CH507-9B2.1, ARHGAP31, MAPKAPK2, PTPN1, GNAI2, PPARD, FCGRT, NCF2, CAPZB, ARHGEF2, FAM20C, TRIM25, IFI30, VAC14, SLC43A2, ENG, PLEKHO2, CYFIP1, TOM1, TICAM1, TLN1, CEBPB, RNASE1, GRN,
RAB5C, PNPLA6, PSAP, ADAP2, IER3, MMP9, ABCD1, GAK, PLD3, CTSZ, CXCL16, FUCA1, TBC1D2, MMP19, SLCO2B1, TCIRG1, ELF4, PLA2G7, TMEM127, METRNL, TPP1, RAB7B, GRINA, EFHD2, RAB20,
ACP2, SIRPA, CTSH, ZDHHC5, NAGLU, PLAUR, CD68, SIGLEC9, PIK3AP1, PI4K2A, OGFR, NUCB1, PFKFB3, IGF2R, RAPGEF1, IRF5, CMKLR1, SLC36A1, IFNGR2, RNH1, FURIN, FPR3, NPL, MOGS, NFKBIE,
RXRA, EHBP1L1, SDF4, SH3BP1, NR1H3, SLC16A3, CTSD, TNS3, UPF1, STK40, CCL2, VSIG4, GPR84, CD14, CSF1R, SEPTIN9, ARHGEF11, SZRD1, SPHK1, SEC61A1, CD4, ARAP1, TMEM51, TWF2, ACP5,
EHD1, USF2, C1QC, C3AR1, CYP27A1, PKD2L1, APH1A, SRC, PLXND1, LAMP1, MYO9B, NPC2, TFE3, PLEKHM2, FTL, AP1B1, TLR2, CCR1, SRXN1, CHST11, C1QA, CHMP4B, TPD52L2, TYROBP, RAB35

Gene list: Pigmented villonodular synovitis
